Disease: retinitis pigmentosa 93
Species: Rattus norvegicus
Database: Alliance of Genome Resources disease annotations
Description: A retinitis pigmentosa characterized by mild to moderate rod-cone dystrophy with onset in the second or third decade of life. Patients have constricted visual fields with macular sparing and show mildly reduced visual acuity with mild to high myopia that has material basis in compound heterozygous mutation in the CC2D2A gene on chromosome 4p15.
Identifier: DOID:0061105
Synonyms: RP93
Parent terms: is a autosomal recessive disease; is a retinitis pigmentosa
Evidence codes: IEA electronic annotation

Associated genes (1):
- Cc2d2a (coiled-coil and C2 domain containing 2A): implicated via orthology, IEA based on CC2D2A (Hsa)
